negative regulation of cell cycle phase transition
Sus scrofa, Gene Ontology annotations

Any process that stops, prevents or reduces the frequency, rate or extent of cell cycle phase transition.

Identifier: GO:1901988
Synonyms: down regulation of cell cycle phase transition; down regulation of cell cycle transition; down-regulation of cell cycle phase transition; down-regulation of cell cycle transition; downregulation of cell cycle phase transition; downregulation of cell cycle transition
Parent terms: is a negative regulation of cell cycle process; is a regulation of cell cycle phase transition
Regulates: negatively regulates cell cycle phase transition
Child terms with annotated genes: cell cycle checkpoint signaling (105); negative regulation of mitotic cell cycle phase transition (98); negative regulation of meiotic cell cycle phase transition (5); negative regulation of metaphase/anaphase transition of cell cycle (25); negative regulation of cell cycle G2/M phase transition (54); negative regulation of cell cycle G1/S phase transition (28)
Aspect: biological process
Evidence codes: IEA electronic annotation

Genes annotated directly (2):
- APBB2 (amyloid beta precursor protein binding family B member 2): involved in, IEA
- CHEK1 (checkpoint kinase 1): involved in, IEA

Further genes annotated to more specific terms (140):
- BRCA1 (BRCA1 DNA repair associated)
- BLM (BLM RecQ like helicase)
- RFWD3 (ring finger and WD repeat domain 3)
- USP44 (ubiquitin specific peptidase 44)
- TAOK1 (TAO kinase 1)
- CCND1 (cyclin D1)
- RAD21 (RAD21 cohesin complex component)
- TSNAX (translin associated factor X)
- AVEN (apoptosis and caspase activation inhibitor)
- HORMAD1 (HORMA domain containing 1)
- PDIK1L (PDLIM1 interacting kinase 1 like)
- CHFR (checkpoint with forkhead and ring finger domains)
- ABRAXAS1 (abraxas 1, BRCA1 A complex subunit)
- ZWINT (ZW10 interacting kinetochore protein)
- RBL1 (RB transcriptional corepressor like 1)
- TP53BP1 (tumor protein p53 binding protein 1)
- EME1 (essential meiotic structure-specific endonuclease 1)
- ATRIP (ATR interacting protein)
- MYO16 (myosin XVI)
- CLOCK (clock circadian regulator)
- DTX3L (deltex E3 ubiquitin ligase 3L)
- BRD7 (bromodomain containing 7)
- ZNF207 (zinc finger protein 207)
- CDC73 (cell division cycle 73)
- PKMYT1 (protein kinase, membrane associated tyrosine/threonine 1)
- RAD9A (RAD9 checkpoint clamp component A)
- TIPIN (TIMELESS interacting protein)
- STK38 (serine/threonine kinase 38)
- CDKN2D (cyclin dependent kinase inhibitor 2D)
- E2F7 (E2F transcription factor 7)
- H2AX (H2A.X variant histone)
- ATF2 (activating transcription factor 2)
- HEXIM2 (HEXIM P-TEFb complex subunit 2)
- FOXN3 (forkhead box N3)
- HORMAD2 (HORMA domain containing 2)
- UFL1 (UFM1 specific ligase 1)
- MIIP (migration and invasion inhibitory protein)
- CLSPN (claspin)
- TICRR (TOPBP1 interacting checkpoint and replication regulator)
- CCL2 (chemokine (C-C motif) ligand 2)
- BABAM2 (BRISC and BRCA1 A complex member 2)
- BRSK1 (BR serine/threonine kinase 1)
- APC (APC regulator of WNT signaling pathway)
- PRODH2 (proline dehydrogenase 2)
- NABP2 (nucleic acid binding protein 2)
- INHBA (inhibin subunit beta A)
- DCUN1D3 (defective in cullin neddylation 1 domain containing 3)
- RHNO1 (RAD9-HUS1-RAD1 interacting nuclear orphan 1)
- BABAM1 (BRISC and BRCA1 A complex member 1)
- EME2 (essential meiotic structure-specific endonuclease subunit 2)
- MAP3K20 (mitogen-activated protein kinase kinase kinase 20)
- ZFYVE19 (zinc finger FYVE-type containing 19)
- PRPF19 (pre-mRNA processing factor 19)
- BUB3 (BUB3 mitotic checkpoint protein)
- RB1 (RB transcriptional corepressor 1)
- TOPBP1 (DNA topoisomerase II binding protein 1)
- HASPIN (histone H3 associated protein kinase)
- ZW10 (zw10 kinetochore protein)
- BIRC5 (baculoviral IAP repeat containing 5)
- NABP1 (nucleic acid binding protein 1)
- NEK11 (NIMA related kinase 11)
- ATR (ATR serine/threonine kinase)
- FANCD2 (FA complementation group D2)
- E2F1 (E2F transcription factor 1)
- GTPBP4 (GTP binding protein 4)
- CDKN1C (cyclin dependent kinase inhibitor 1C)
- PARP9 (poly(ADP-ribose) polymerase family member 9)
- INTS3 (integrator complex subunit 3)
- TIMELESS (timeless circadian regulator)
- PABIR1 (PP2A Aalpha (PPP2R1A) and B55A (PPP2R2A) interacting phosphatase regulator 1)
- CDKN1A (cyclin dependent kinase inhibitor 1A)
- IK (IK cytokine)
- IER3 (immediate early response 3)
- HINFP (histone H4 transcription factor)
- FZR1 (fizzy and cell division cycle 20 related 1)
- WEE1 (WEE1 G2 checkpoint kinase)
- SUSD2 (sushi domain containing 2)
- SDE2 (SDE2 telomere maintenance homolog)
- KLHL22 (kelch like family member 22)
- DNA2 (DNA replication helicase/nuclease 2)
- CDK2AP2 (cyclin dependent kinase 2 associated protein 2)
- FBXO5 (F-box protein 5)
- UIMC1 (ubiquitin interaction motif containing 1)
- RPS27L (ribosomal protein S27 like)
- RAD9B (RAD9 checkpoint clamp component B)
- CHEK2 (checkpoint kinase 2)
- VPS4A (vacuolar protein sorting 4 homolog A)
- TTK (TTK protein kinase)
- TAOK3 (TAO kinase 3)
- KANK2 (KN motif and ankyrin repeat domains 2)
- RAD17 (RAD17 checkpoint clamp loader component)
- MOS (MOS proto-oncogene, serine/threonine kinase)
- RINT1 (RAD50 interactor 1)
- SPDL1 (spindle apparatus coiled-coil protein 1)
- GPR15LG (G protein-coupled receptor 15 ligand)
- CDT1 (chromatin licensing and DNA replication factor 1)
- RGCC (regulator of cell cycle)
- MAD1L1 (mitotic arrest deficient 1 like 1)
- TRIM39 (tripartite motif containing 39)
- PLK1 (polo like kinase 1)
- ZWILCH (zwilch kinetochore protein)
- MAD2L1 (mitotic arrest deficient 2 like 1)
- MUS81 (MUS81 structure-specific endonuclease subunit)
- GPNMB (glycoprotein nmb)
- RAD1 (RAD1 checkpoint DNA exonuclease)
- GPR132 (G protein-coupled receptor 132)
- TIPRL (TOR signaling pathway regulator)
- DTL (denticleless E3 ubiquitin protein ligase homolog)
- EIF2AK4 (eukaryotic translation initiation factor 2 alpha kinase 4)
- MRE11 (MRE11 homolog, double strand break repair nuclease)
- TRIP13 (thyroid hormone receptor interactor 13)
- NAE1 (NEDD8 activating enzyme E1 subunit 1)
- TAOK2 (TAO kinase 2)
- BRCC3 (BRCA1/BRCA2-containing complex subunit 3)
- PRKDC (protein kinase, DNA-activated, catalytic subunit)
- WAC (WW domain containing adaptor with coiled-coil)
- STK35 (serine/threonine kinase 35)
- DACT1 (dishevelled binding antagonist of beta catenin 1)
- MBTPS1 (membrane bound transcription factor peptidase, site 1)
- DOT1L (DOT1 like histone lysine methyltransferase)
- ATM (ATM serine/threonine kinase)
- ZNF830 (zinc finger protein 830)
- INTS7 (integrator complex subunit 7)
- AURKB (aurora kinase B)
- NBN (nibrin)
- NOP53 (NOP53 ribosome biogenesis factor)
- GNB1L (G protein subunit beta 1 like)
- ETAA1 (ETAA1 activator of ATR kinase)
- BUB1 (BUB1 mitotic checkpoint serine/threonine kinase)
- TMSB4X (thymosin beta 4 X-linked)
- RBL2 (RB transcriptional corepressor like 2)
- MDC1 (mediator of DNA damage checkpoint 1)
- BUB1B (BUB1 mitotic checkpoint serine/threonine kinase B)
- TEX14 (testis expressed 14, intercellular bridge forming factor)
- ATF5 (activating transcription factor 5)
- DONSON (DNA replication fork stabilization factor DONSON)
- MRNIP (MRN complex interacting protein)
- HUS1 (HUS1 checkpoint clamp component)
- FBXO31 (F-box protein 31)
- PLK3 (polo like kinase 3)
